Organism: Rattus norvegicus
Source: Gene Ontology annotations
Aspect: biological process
Evidence codes: IBA biological aspect of ancestor; IEA electronic annotation; ISO sequence orthology; ISS sequence or structural similarity

Genes annotated directly (6):
- Aurkb (aurora kinase B): involved in, ISS; IEA; ISO
- Kif23 (kinesin family member 23): involved in, IBA; ISO
- Kif4a (kinesin family member 4A): involved in, IEA; ISO
- Map10 (microtubule-associated protein 10): involved in, ISS; IBA; ISO
- Prc1 (protein regulator of cytokinesis 1): involved in, IBA
- Racgap1 (Rac GTPase-activating protein 1): involved in, ISO

GO term: mitotic spindle midzone assembly
The cell cycle process in which the aggregation, arrangement and bonding together of a set of components forms the spindle midzone.
Identifier: GO:0051256
Synonyms: mitotic spindle midzone biogenesis; mitotic spindle midzone biosynthesis; mitotic spindle midzone formation; spindle midzone assembly involved in mitosis; spindle midzone biogenesis involved in mitosis; spindle midzone formation involved in mitosis
Parent terms: is a spindle midzone assembly; is a mitotic cell cycle process; part of mitotic spindle elongation; part of mitotic spindle assembly
